syndromic X-linked intellectual disability Najm type
Danio rerio, Alliance of Genome Resources disease annotations

A syndromic X-linked intellectual disability characterized by severe intellectual disability, microcephaly with pontine and cerebellar hypoplasia that has material basis in heterozygous mutation or deletion in the CASK gene on chromosome Xp11.

Identifier: DOID:0060807
Synonyms: intellectual developmental disorder and microcephaly with pontine and cerebellar hypoplasia; Mental Retardation and Microcephaly with Pontine and Cerebellar Hypoplasia; MICPCH; MICPCH syndrome; MRXSNA; syndromic X-linked mental retardation, Najm type
Parent terms: is a syndromic X-linked intellectual disability; is a microcephaly
Evidence codes: IEA electronic annotation

Associated genes (7):
- csnk1da (casein kinase 1, delta a): implicated via orthology, IEA based on HRR25 (Sce)
- rpl10 (ribosomal protein L10): implicated via orthology, IEA based on RPL10 (Sce)
- csnk1e (casein kinase 1, epsilon): implicated via orthology, IEA based on HRR25 (Sce)
- csnk1a1 (casein kinase 1, alpha 1): implicated via orthology, IEA based on HRR25 (Sce)
- caska (calcium/calmodulin dependent serine protein kinase a): implicated via orthology, IEA based on CASK (Hsa)
- csnk1db (casein kinase 1, delta b): implicated via orthology, IEA based on HRR25 (Sce)
- caskb (calcium/calmodulin dependent serine protein kinase b): implicated via orthology, IEA based on CASK (Hsa)
